Organism: Gallus gallus
Source: Gene Ontology annotations
Aspect: molecular function
Evidence codes: IBA biological aspect of ancestor; IEA electronic annotation

Genes annotated directly (4):
- EHHADH: enables, IEA; IBA
- HADHA: enables, IEA
- HADH: enables, IEA; IBA
- HSD17B10: enables, IEA

GO term: (3S)-3-hydroxyacyl-CoA dehydrogenase (NAD+) activity
Catalysis of the reaction: a (3S)-3-hydroxyacyl-CoA + NAD+ = a 3-oxoacyl-CoA + NADH + H+.
Identifier: GO:0003857
Parent terms: is a oxidoreductase activity, acting on the CH-OH group of donors, NAD or NADP as acceptor
Child terms with annotated genes: long-chain (3S)-3-hydroxyacyl-CoA dehydrogenase (NAD+) activity (2)
